GO term: Dbf4-dependent protein kinase complex
Species: Schizosaccharomyces pombe
Database: Gene Ontology annotations
Description: A heterodimeric protein complex required for the activation of DNA replication origins; comprises a catalytic subunit and a regulatory subunit (in Saccharomyces, Cdc7p and Dbf4p, respectively); complexes identified in other species generally contain proteins related to the Saccharomyces proteins.
Identifier: GO:0031431
Synonyms: DDK
Parent terms: is a nuclear protein-containing complex; is a serine/threonine protein kinase complex
Aspect: cellular component
Evidence codes: IBA biological aspect of ancestor; IDA direct assay; IPI physical interaction

Genes annotated directly (4):
- hsk1 (Dbf4(Dfp1)-dependent protein kinase Hsk1): part of, IDA PMID:10409743; IPI PMID:10409743; IPI with dfp1 PMID:21095590; IDA PMID:9705352
- spo6 (Spo4-Spo6 kinase complex regulatory subunit Spo6): part of, IDA PMID:11739743; IPI PMID:11739743
- spo4 (serine/threonine protein kinase (DDK family) Spo4): part of, IDA PMID:11739743; IPI PMID:11739743
- dfp1 (Hsk1-Dfp1 kinase complex regulatory subunit Dfp1): part of, IDA PMID:10409743; IPI PMID:10409743; IPI with hsk1 PMID:21095590; IDA PMID:9705352; 1 more
